Gene list: Endometrioid Carcinoma Ovary
Species: Homo sapiens
Database: Harmonizome dataset DisGeNET Gene-Disease Associations
Link: https://www.disgenet.org/browser/0/1/0/C0346163
Set type: disease
Association: gene-disease associations curated from genetic association studies
Measurement: genetic association by data aggregation from genome-wide association and other genetic association studies

Genes (50):
ARID1A ATXN2 BABAM1 BAX BRCA2 CCND1 CDX2 CTNNB1 DYNC1I2 EGFR ERBB2 ESR1 FER FGFR2 FRY HLA-B HNF1B HOXA10 IGFBP3 KCNH1 KRAS KRT8 MAP3K6 MAST4 MLH1
MRC1 MSH2 MSH3 MSH6 MSX2 MTX1 NEK10 NUAK2 PGR PIK3CA PLK2 PMS2 POLE PPP2R1A PTEN PTGS2 RAD51B RALY SATB2 SH2B3 SPP1 TNK2 TP53 TUBA1C USHBP1
